# negative regulation of mini excitatory postsynaptic potential (GO:0061886)

Organism: Rattus norvegicus
Source: miEAA, GO Annotations indirect mature

microRNAs (1):
rno-miR-290
